# positive regulation of gene expression (GO:0010628)

Organism: Mus musculus
Source: miEAA, GO Annotations mature

microRNAs (17):
- mmu-miR-29b-3p
- mmu-miR-142a-3p
- mmu-miR-17-3p
- mmu-miR-21a-5p
- mmu-miR-34b-5p
- mmu-miR-92a-3p
- mmu-miR-19b-3p
- mmu-miR-34a-5p
- mmu-miR-145a-5p
- mmu-miR-499-5p
- mmu-miR-34c-5p
- mmu-miR-214-3p
- mmu-miR-208a-3p
- mmu-miR-155-5p
- mmu-miR-195a-5p
- mmu-miR-199b-3p
- mmu-miR-199a-3p
